Organism: Mus musculus
Source: Rat Genome Database disease ontology annotations
Evidence codes: IAGP association of genotype and phenotype; IMP mutant phenotype; ISO sequence orthology

Genes annotated directly (12):
- Epor (erythropoietin receptor): IMP PMID:8400289
- Mpl (Mpl proto-oncogene, thrombopoietin receptor): ISO from CTD PMID:15813844; ISO PMID:19036112
- Trmt1 (tRNA methyltransferase 1): ISO from ClinVar PMID:25741868
- Sh2b3 (SH2B adaptor protein 3): ISO from CTD; ISO from ClinVar PMID:25741868
- Thpo (thrombopoietin): ISO from ClinVar; ISO from CTD PMID:15813844 | susceptibility, ISO PMID:9694695
- Ppp2r1a (protein phosphatase 2, regulatory subunit A, alpha): ISO from ClinVar PMID:25741868
- Jak2 (Janus kinase 2): IAGP PMID:22467227; ISO PMID:15781101; ISO from CTD PMID:19287382; 1 more
- Cpb2 (carboxypeptidase B2): ISO PMID:16244771
- Afg2a (AFG2 AAA ATPase homolog A): ISO from ClinVar PMID:25741868
- Calr (calreticulin): ISO from CTD; ISO PMID:26608331
- Il1b (interleukin 1 beta): ISO PMID:2265245
- Antxr2 (anthrax toxin receptor 2): ISO from ClinVar PMID:12973667

Further genes annotated to more specific terms (12):
- Pdgfb (platelet derived growth factor subunit B)
- mt-Tk (tRNA lysine, mitochondrial)
- Cd36 (CD36 molecule)
- Elane (elastase, neutrophil expressed)
- Vcam1 (vascular cell adhesion molecule 1)
- Vwf (Von Willebrand factor)
- Myb (Myb proto-oncogene, transcription factor)
- Tgfb1 (transforming growth factor, beta 1)
- Fgf2 (fibroblast growth factor 2)
- Cd40lg (CD40 ligand)
- Pdgfa (platelet derived growth factor, alpha)
- Ifna2 (interferon alpha 2)

Disease: thrombocytosis
A blood platelet disease that is characterized by the presence of high platelet counts in the blood.
Identifier: DOID:2228
Synonyms: thrombocythaemia; thrombocythemia; thrombocythemias; thrombocytoses
Parent terms: is a myeloid neoplasm; is a blood platelet disease
Child terms with annotated genes: essential thrombocythemia (16); Thrombocythemia 3 (1); Thrombocythemia 2 (2)
